# periodic paralysis with transient compartment-like syndrome

Organism: Homo sapiens
Source: GenCC gene-disease validity submissions

Genes (1):
- CACNA1S (calcium voltage-gated channel subunit alpha1 S): supportive (autosomal dominant, Orphanet) PMID:24240197

Identifier: MONDO:0018344
